Disease: schwannomatosis 1
Species: Homo sapiens
Database: Alliance of Genome Resources disease annotations
Description: A schwannomatosis that has material basis in germline heterozygous mutation in the SMARCB1 gene on chromosome 22q11.23.
Identifier: DOID:0070480
Synonyms: SMARCB1-related schwannomatosis; SWN1; SWNTS1
Parent terms: is a schwannomatosis
Evidence codes: IAGP association of genotype and phenotype

Associated genes (1):
- SMARCB1 (SWI/SNF related BAF chromatin remodeling complex subunit B1): implicated, IAGP
